mix-1 (Mitotic chromosome and X-chromosome-associated protein mix-1)
Caenorhabditis elegans, TransmiR v3, ChIP-seq

Level 1: binding at a predicted promoter (7):
cel-mir-230, cel-mir-52, cel-mir-51, cel-mir-2221, cel-mir-239a, cel-mir-249, cel-mir-4813

Level 2: binding at a promoter supported by high-throughput data (2):
- cel-let-7
- cel-mir-59
